Laryngeal atresia
Homo sapiens, Human Phenotype Ontology gene annotations

Congenital absence of the lumen of the larynx. Laryngeal atresia is a rare condition. If the laryngeal opening fails to develop, fluid secreted by the lungs cannot be expelled. In a fetus with laryngeal atresia, the lungs are either normal or hyperplastic, not hypoplastic. Mortality is reported as 100%. At obstetric US examination, views of the fetal neck demonstrate a dilated trachea filled with trapped fluid. Views of the fetal chest show enlarged, hyperechoic lungs, with dilated fluid-filled bronchi. Fetal ascites is usually present.

Identifier: HP:0008750
Parent terms: is a Abnormal larynx morphology

Genes with this phenotype in their diseases (2):
- FRAS1 (Fraser extracellular matrix complex subunit 1): Fraser syndrome 1 (OMIM:219000)
- ZIC3 (Zic family zinc finger 3): VACTERL association, X-linked, with or without hydrocephalus (OMIM:314390, 1/1)
